Gene list: tnni2
Organism: Homo sapiens
Source: Harmonizome dataset GeneRIF Biological Term Annotations
Set type: biological term
Association: gene-biological term associations from literature-supported statements describing functions of genes
Measurement: association by literature curation
troponin I type 2 (skeletal, fast). This gene encodes a fast-twitch skeletal muscle protein, a member of the troponin I gene family, and a component of the troponin complex including troponin T, troponin C and troponin I subunits. The troponin complex, along with tropomyosin, is responsible for the calcium-dependent regulation of striated muscle contraction. Mouse studies show that this component is also present in vascular smooth muscle and may play a role in regulation of smooth muscle function. In addition to muscle tissues, this protein is found in corneal epithelium, cartilage where it is an inhibitor of angiogenesis to inhibit tumor growth and metastasis, and mammary gland where it functions as a co-activator of estrogen receptor-related receptor alpha. This protein also suppresses tumor growth in human ovarian carcinoma. Mutations in this gene cause myopathy and distal arthrogryposis type 2B. Alternatively spliced transcript variants have been found for this gene. [provided by RefSeq, Mar 2009] (NCBI Entrez Gene Database, 7136)

Genes (4):
ESRRA MYH3 TNNI2 TPM2
